Relations of Homo sapiens ZSCAN10 in curated interaction databases, through Pathway Commons

ZSCAN10 interacts with KRTAP10-7 (IntAct/BioGRID) [PMID 32296183]; SUZ12 (BioGRID) [PMID 27634302]; UBR7 (BioGRID) [PMID 29511261].